GO term: transforming growth factor beta receptor activity
Species: Drosophila melanogaster
Database: Gene Ontology annotations
Description: Combining with a transforming growth factor beta (TGFbeta) and transmitting the signal from one side of the membrane to the other to initiate a change in cell activity by catalysis of the reaction: ATP protein serine = ADP + protein serine phosphate, and ATP + protein threonine = ADP + protein threonine phosphate.
Identifier: GO:0005024
Synonyms: TGF-beta receptor activity; TGFbeta receptor activity; TGFbeta-activated receptor activity; TGFbetaR; transforming growth factor beta-activated receptor activity
Parent terms: is a transmembrane receptor protein serine/threonine kinase activity
Child terms with annotated genes: transforming growth factor beta receptor activity, type I (1)
Aspect: molecular function
Evidence codes: IBA biological aspect of ancestor

Genes annotated directly (1):
- wit (wishful thinking): enables, IBA

Further genes annotated to more specific terms (1):
sax
